Organism: Aspergillus nidulans FGSC A4
Source: Gene Ontology annotations
Aspect: molecular function
Evidence codes: IBA biological aspect of ancestor; IEA electronic annotation

Genes annotated directly (2):
- ANIA_04616 (protein ssz1): enables, IBA; IEA
- ANIA_02051 (Hsp90 co-chaperone cdc37): enables, IBA; IEA

Genes annotated directly: enables, IEA (5):
- AN10778
- ANIA_02731 (type I HSP40 co-chaperone YDJ1)
- ANIA_06170 (putative DnaJ domain protein)
- ANIA_07360 (putative DnaJ domain protein (Mas5))
- ANIA_01282 (putative Hsc70 cochaperone (SGT))

Genes annotated directly: enables, IBA (5):
- AN6010
- ANIA_06233 (DnaJ domain protein)
- ANIA_11227 (uncharacterized protein)
- bipA (Hsp70 family chaperone bipA)
- hsp70 (molecular chaperone Hsp70)

Further genes annotated to more specific terms (8):
ANIA_05438, ANIA_02417, ANIA_10987, sti1, ANIA_00135, ANIA_04441, ANIA_07143, wos2

GO term: heat shock protein binding
Binding to a heat shock protein, a protein synthesized or activated in response to heat shock.
Identifier: GO:0031072
Parent terms: is a protein binding
Child terms with annotated genes: Hsp70 protein binding (8); Hsp90 protein binding (7)
